generation of precursor metabolites and energy
Canis lupus familiaris, Gene Ontology annotations

The chemical reactions and pathways resulting in the formation of precursor metabolites, substances from which energy is derived, and any process involved in the liberation of energy from these substances.

Identifier: GO:0006091
Parent terms: is a metabolic process
Child terms with annotated genes: glycolytic process (69); NADPH regeneration (15); pentose-phosphate shunt, non-oxidative branch (5); energy derivation by oxidation of organic compounds (286); electron transport chain (104)
Aspect: biological process
Further genes annotated only to more specific terms: 305
Evidence codes: IEA electronic annotation

Genes annotated directly: involved in, IEA (5):
CROT, DHTKD1, GNPDA1, NNT, POMC
